# protein kinase activator activity

Organism: Arabidopsis thaliana
Source: Gene Ontology annotations
Aspect: molecular function
Evidence codes: IBA biological aspect of ancestor; IDA direct assay; ISS sequence or structural similarity

Binds to and increases the activity of a protein kinase, an enzyme which phosphorylates a protein.

Genes annotated directly (8):
- AT4G11990 (Cell cycle regulated microtubule associated protein): enables, IDA PMID:31097675; IDA PMID:32235723
- AT5G07170 (Cell cycle regulated microtubule associated protein): enables, IDA PMID:32235723
- MKK9 (MAP kinase kinase 9): enables, IDA PMID:18693252
- AT5G62240 (Cell cycle regulated microtubule associated protein): enables, IDA PMID:32235723
- SNF4 (sucrose nonfermenting-like protein): enables, ISS PMID:10929106
- AT4G22860 (Cell cycle regulated microtubule associated protein): enables, IDA PMID:31097675; IDA PMID:32235723
- ABI2 (Protein phosphatase 2C family protein): enables, IDA PMID:22730405
- PDK1 (3'-phosphoinositide-dependent protein kinase 1): enables, IDA PMID:14749726

Genes annotated directly: enables, IBA (8):
AT4G00810, MOB1-like, AT5G20440, AT5G20430, AT1G01100, AT4G19045, AT5G24510, AT5G47700

Further genes annotated to more specific terms (23):
AT1G23700, AT1G70430, AT1G79640, AT2G03410, AT3G01015, AT4G10730, AT4G14480, AT4G17270, AT4G24100, AT5G14720, AT5G15510, AT5G37478, AT5G44270, AT5G45190, AT5G47540, CAK4, CKS1, CKS2, CYCT1;1, CYCT1;2, CYCT1;3, CYCT1;4, TPX2

Identifier: GO:0030295
Parent terms: is a kinase activator activity; is a protein kinase regulator activity
Child terms with annotated genes: protein serine/threonine kinase activator activity (24)
